H3K9me3 IMR90
Homo sapiens, Enrichr library Epigenomics Roadmap HM ChIP-seq

Set type: genes marked by a histone modification in a cell type, from ChIP-seq
Resource: http://www.roadmapepigenomics.org/

Genes (647):
MIR9-1, SPATA22, BIRC8, PNOC, CPEB1, OR10H3, ZNF107, NKX2-6, MBD3L1, SLC5A5, HOXC10, FRMD8P1, REG1B, TFDP3, DEGS2, OR2L5, GBX2, B3GALT6, PRSS22, PRSS2, ZNF665, CCDC166, DMRTA2, ACTBL2, PASD1,
SERPINA5, MIA2, NKX6-2, TM4SF4, KRTAP10-6, MAGEB6, BHLHE22, TMEM150C, JPH3, GHSR, PLP2, HEYL, MMP25, OR14C36, MIR432, CCT8L2, CD200R1L, PCDHB4, ADRA1A, TRIM36, OR3A4P, KRTAP10-12, ZNF383, LGR5, POMC,
REG1A, ARHGAP40, SPESP1, DSC3, ZNF679, RPA2, MORC1, ARHGAP39, DCAF4L1, GLB1L3, NMUR2, SPHKAP, TLR4, DCAF12L2, ONECUT2, OVOL1, OR1C1, OR1E3, PRLH, KRTAP10-4, PCDHGA1, EPHX2, GOLGA5, IGSF5, SLC46A2,
ZBTB8B, SYT13, HDGFL1, KCNC3, FEM1C, OR1E1, GPC3, CHIT1, KRTAP6-3, FAM181B, SOX3, OTOP1, CDH8, KLK12, MAGEC2, RFPL2, CNKSR2, FAM181A, KPNA7, CLVS2, NKX2-1, SALL3, MYO1H, GPR158, TCF24,
FEZF2, CXCR4, CABP5, PRB1, TAC1, PCDHGB4, SALL2, HOXC11, KRTAP10-1, CDH3, MIR124-2, SPAG6, HPSE, MIR802, SPACA7, NECAB1, TMEM176A, FSCB, PRSS1, FGF3, DCAF8L1, OR2AK2, DCC, RAB4A, CBR1,
ACTRT2, ZNF99, PCDHA13, ZNF735, NR2E1, NLRP7, CNTNAP4, OR2T1, HTR1A, SLC2A14, PEG3, PRR23A, PAQR9, DEFB115, ZNF506, NKAPL, KLK8, KRTAP15-1, LAIR1, ANO5, ISX, PCDHGA11, ZNF91, PRR23C, NTN1,
ZFP41, RFPL4AL1, ANK3, PAPOLB, FRMD8, MIR136, RTL1, OR2L3, ZIC3, PRB2, ZSCAN5DP, CACNA1B, GJB2, PDHA2, UBE2QL1, TSPAN8, PROKR1, FAM169A, OR8U1, CRYBA2, SP9, MIR433, FUT9, CNTNAP2, CTAGE8,
KRTAP10-2, LHX4, EPB41L4A, PCSK1, GRXCR1, OR7G3, PAX8, GRHL2, SHANK3, EDA, CYP1B1, OR5T2, PLK5, PRSS3, SLC15A1, FSIP2, EXOC3L2, UNCX, DCAF4, ADAMTSL3, GALNT13, UIMC1, DLX6-AS1, ST8SIA5, PLCXD3,
KLF14, DCAF8L2, TSSK1A, MAP7D2, GPR31, HCN1, CYP17A1, EPO, PRKCH, CD200R1, NEFH, HOXD11, SF3A2, OR5D14, PCDHA7, KCNA3, NMNAT2, CGREF1, ZSCAN5B, OR2T29, OR5T1, RFPL1, MC3R, CTLA4, MAGEB6B,
FRG2C, APCS, PCP4L1, GJB6, OR51B4, PDE8B, PRDM7, ZPBP2, PCDHGA6, XIAP, KRTAP6-1, KCNH7, CACNA1D, LAIR2, CCKBR, OR2L8, TAS2R16, OR5AS1, ZNF486, ZFP42, ZNF347, RIT2, APOL3, FADS6, YY2,
OR4Q3, MIR382, AGBL4, CTAGE6, PROKR2, GABRA6, BAIAP3, KCNG3, CDK5R2, CRMP1, PCDH17, PRSS38, PCDH8, TACR3, PCDHB1, NRK, PCDHGA10, NRG3, KCTD8, ZSCAN5A, LUC7L2, KRTAP10-10, PRDM9, NKX2-5, ABCC12,
PRH1, CERS3, ZNF729, MT1X, MIR431, WBP2NL, PHOX2A, PCDHGA8, SLC22A16, KRTAP17-1, TLR2, NLRP2, GREB1L, OPN1SW, RAD51C, SIX2, FOXP2, MIR124-1, XCR1, OR6Y1, KCNK10, VIPR2, ST8SIA6, SLC10A4, MARVELD3,
PCDHGA4, WIPF3, PTCHD1, CSF2RA, FAM163A, OR5M9, ARHGAP8, FAAH, MOS, IRS4, TSSK1B, OR4S2, OR8U9, EMX1, VPS37B, APOL2, OR1L6, FOXO1, TMEM45B, SERPINA12, ZAR1, EDN3, MAL2, SEMA6A, CTAGE1,
PAK1, C2CD4B, KRTAP10-9, ZNF208, TTBK1, CLEC14A, OR10J3, MIR196A1, HIF3A, ZNF773, MIR1197, EMILIN2, KRTAP10-11, TKTL1, ADCY8, KDM3B, CDH19, OR2T4, CDH1, OR2L13, SOX17, MIR299, CLEC4C, MAN2A1, ZNF722,
SPOCK2, GSC2, BNC1, ESX1, BEND4, PTGER3, RBM44, BOLL, DMRT3, NRIP3, KCND3, DBX1, KCNA1, GRM3, LGI2, REEP1, COL25A1, TBX4, NOS3, TNK1, NKX2-2, PCDHAC1, PCDHB11, TFDP1, FOXI3,
KRTAP13-4, FERD3L, MIR487B, HAAO, GALNTL6, CADPS, TACSTD2, MIR323A, SLFN11, OR7C2, CD300A, GRIN3A, ALX1, THBS4, KLHL34, KRTAP19-6, DGKK, BARHL2, CACNA1I, VAX1, LAMA3, TARM1, CYP26B1, KRTAP16-1, NKX6-1,
OR9G1, MIR380, IL1RAPL2, PTPRN2, TFAP2C, PNCK, PCDHB14, LHX1, OR5M11, SHANK2, FGF13, PRH2, FOXI2, KRTAP20-2, PDZRN4, SYT6, SYN2, PGK1, KRTAP24-1, TIMD4, KRTAP10-3, MIR615, SLC35D3, DNAI2, CALY,
FAM135B, AFF2, UCP1, EMX2, EGFL6, SHE, DDI1, GJD4, NEFM, ZIC2, SULT1C4, TSPAN7, OR8U8, PAX1, SERPINA9, PRLHR, CDX4, DUOXA1, KRTAP11-1, BEND2, MYT1L, DCAF4L2, FOXB2, OR2T5, SLC2A3,
PLCG2, NCR1, KCNK1, ISM1, ZNF419, L1TD1, FMR1NB, OXT, TRAK1, ZNF354C, SLC22A3, KRTAP13-1, DRD5, MEOX2, GPR26, KRT9, PHYHIPL, PROM1, TTL, LY75, BAAT, APBB1IP, CD177, APOL4, OR2AT4,
SAE1, CACNG8, OR2L2, TMEM174, RPF1, ERAS, PCDHAC2, OR4C6, PIP, EGLN3, MIR10B, KLHDC7A, OR1L4, MNX1, TNNI3, APOL1, OLIG1, GIMAP4, HTR2C, DOCK2, RFPL3, MS4A5, OR5D18, HCK, SOX1,
KRTAP6-2, ESRP1, PCDHB16, LONRF3, KRTAP13-2, ALX3, PRB3, FAM20A, PTF1A, KCNK13, PCDHB12, MIR153-2, VSX1, HAVCR1, ZNF160, ZNF418, PCDHB3, EBF2, CTAGE15, OR2M2, MARK1, ELFN1, PCDHA10, SLFN13, IRX3,
GIPC2, ATP13A5, BEAN1, KRTAP10-5, PRSS3P2, KRTAP4-1, HPSE2, FRG2, PRB4, FOXD3, CTAGE4, NETO1, ACTL7B, HK1, OR4C16, KRTAP10-8, OR7C1, TNFRSF11A, TMEM61, PDILT, CLEC2L, CXCR2, PI4K2B, PLD4, KRTAP19-1,
RP1, C2CD4D, OOEP, CD1D, CHRDL2, SCUBE1, MIR9-3, GABRB2, PM20D1, MEGF11, FABP6, MOV10L1, SGPP2, CTAGE9, KRTAP19-5, OR10S1, PCDHB2, NAPEPLD, BTNL9, NPFFR1, ESRRG, CLEC4G, OR2M7, DCAF12L1, TMEM185B,
AIF1L, PON3, TPO, OR10H4, PCDHA1, GATA1, RGS22, FRG2B, CMTM8, SYT2, OR9A2, SYCE2, SYT10, OR4D5, STK38L, OR1M1, NEUROG2, SNAP91, MT2A, PCDHA9, CD70, DEFB119, KRTAP19-3, ST8SIA4, ISLR2,
LGI3, SULT1C3, ZSCAN5C, MIR539, NRBF2, OTUD6A, COL9A2, KRT32, ZFR2, DUOX1, RIMS4, KCNK12, KLHL35, OR2M5, CCT8L1P, OR13G1, OR2M3, FBLL1, MS4A7, CCIN, ALK, TMEM132B, CPNE8, B4GALNT2, TEX14,
ZNF880, PRDM13, KCNV1, RFPL4A, MCOLN3, SP5, SHISA3, LRG1, GABRG3, NUP62CL, LY75-CD302, MS4A3, SLC22A12, NODAL, NLRP4, BPIFA2, DHX40, ARHGAP6, ACTL6B, PRR23B, CCR7, SLC25A2
